N-terminal myristoylation domain binding
Homo sapiens, miEAA, miRPathDB GO Molecular function mature

microRNAs (8):
hsa-miR-3148 hsa-miR-196a-5p hsa-miR-450b-5p hsa-miR-1-3p hsa-miR-1276 hsa-miR-3680-3p hsa-miR-196b-5p hsa-let-7c-3p
